# Hip circumference

Organism: Homo sapiens
Source: Enrichr library DisGeNET
Set type: genes associated with a disease
Resource: https://www.disgenet.org

Genes (89):
- ACAN (aggrecan)
- ADAMTS17 (ADAM metallopeptidase with thrombospondin type 1 motif 17)
- ADAMTS9-AS2 (ADAMTS9 antisense RNA 2)
- ADAMTSL3 (ADAMTS like 3)
- ADCY3 (adenylate cyclase 3)
- ADCY9 (adenylate cyclase 9)
- ADGRG6 (adhesion G protein-coupled receptor G6)
- AMZ1 (archaelysin family metallopeptidase 1)
- ATAD5 (ATPase family AAA domain containing 5)
- ATP13A2 (ATPase cation transporting 13A2)
- B4GALNT3 (beta-1,4-N-acetyl-galactosaminyltransferase 3)
- BDNF (brain derived neurotrophic factor)
- BDNF-AS (BDNF antisense RNA)
- BLTP3A (bridge-like lipid transfer protein family member 3A)
- BMP6 (bone morphogenetic protein 6)
- CABLES1 (Cdk5 and Abl enzyme substrate 1)
- CADM2 (cell adhesion molecule 2)
- CALCR (calcitonin receptor)
- CASC20 (cancer susceptibility 20)
- CCDC91 (coiled-coil domain containing 91)
- CDK6 (cyclin dependent kinase 6)
- CLIP1 (CAP-Gly domain containing linker protein 1)
- CNBD2 (cyclic nucleotide binding domain containing 2)
- CORO7 (coronin 7)
- CORO7-PAM16 (CORO7-PAM16 readthrough)
- CRADD (CARD and death domain containing adaptor protein)
- CYP17A1 (cytochrome P450 family 17 subfamily A member 1)
- DDX42 (DEAD-box helicase 42)
- DIS3L2 (DIS3 like 3'-5' exoribonuclease 2)
- DNM3 (dynamin 3)
- DOT1L (DOT1 like histone lysine methyltransferase)
- EBF1 (EBF transcription factor 1)
- EFEMP1 (EGF-like fibulin extracellular matrix protein 1)
- EPB41L1 (erythrocyte membrane protein band 4.1 like 1)
- ETV5 (ETS variant transcription factor 5)
- FAF1 (Fas associated factor 1)
- FNDC3B (fibronectin type III domain containing 3B)
- FOXO3 (forkhead box O3)
- FPGT-TNNI3K (FPGT-TNNI3K readthrough)
- FTO (FTO alpha-ketoglutarate dependent dioxygenase)
- GIPR (gastric inhibitory polypeptide receptor)
- GMDS (GDP-mannose 4,6-dehydratase)
- GNA12 (G protein subunit alpha 12)
- GNAT2 (G protein subunit alpha transducin 2)
- HHIP (hedgehog interacting protein)
- HMGA2 (high mobility group AT-hook 2)
- HMGXB4 (HMG-box containing 4)
- INSR (insulin receptor)
- INTS7 (integrator complex subunit 7)
- JAZF1 (JAZF zinc finger 1)
- L3MBTL3 (L3MBTL histone methyl-lysine binding protein 3)
- LCORL (ligand dependent nuclear receptor corepressor like)
- LIN7C (lin-7 cell polarity scaffold C)
- LTBP1 (latent transforming growth factor beta binding protein 1)
- MACROD1 (mono-ADP ribosylhydrolase 1)
- MC4R (melanocortin 4 receptor)
- MCM6 (minichromosome maintenance complex component 6)
- MOV10 (Mov10 RNA helicase)
- MTMR11 (myotubularin related protein 11)
- NCOA6 (nuclear receptor coactivator 6)
- NF1 (neurofibromin 1)
- NPC1 (NPC intracellular cholesterol transporter 1)
- NRXN3 (neurexin 3)
- PDXDC1 (pyridoxal dependent decarboxylase domain containing 1)
- PLAG1 (PLAG1 zinc finger)
- PLXND1 (plexin D1)
- PRRX1 (paired related homeobox 1)
- PTCH1 (patched 1)
- RFT1 (RFT1 glycolipid translocator homolog)
- RSPO3 (R-spondin 3)
- SBK1 (SH3 domain binding kinase 1)
- SCAND1 (SCAN domain containing 1)
- SERPINH1 (serpin family H member 1)
- SLBP (stem-loop histone mRNA binding protein)
- SLC35D2 (solute carrier family 35 member D2)
- SLC39A13 (solute carrier family 39 member 13)
- SPATA33 (spermatogenesis associated 33)
- STX1B (syntaxin 1B)
- SUZ12 (SUZ12 polycomb repressive complex 2 subunit)
- TCF7L2 (transcription factor 7 like 2)
- TFAP2B (transcription factor AP-2 beta)
- TNNI3K (TNNI3 interacting kinase)
- TOP2A (DNA topoisomerase II alpha)
- TSEN15 (tRNA splicing endonuclease subunit 15)
- VPS53 (VPS53 subunit of GARP complex)
- ZBTB38 (zinc finger and BTB domain containing 38)
- ZFAT (zinc finger and AT-hook domain containing)
- ZNF678 (zinc finger protein 678)
- ZRANB3 (zinc finger RANBP2-type containing 3)
